Organism: Homo sapiens
Source: miEAA, miRPathDB Reactome mature

microRNAs (7):
hsa-miR-196b-5p, hsa-miR-30a-3p, hsa-miR-3156-3p, hsa-miR-331-3p, hsa-miR-4301, hsa-miR-4659a-3p, hsa-miR-4659b-3p

microRNA set: Loss of phosphorylation of MECP2 at T308
